Organism: Homo sapiens
Source: Harmonizome dataset Pathway Commons Protein-Protein Interactions
Set type: interacting protein
Association: protein-protein associations from low-throughput or high-throughput protein-protein interaction data
Measurement: association by data aggregation

Genes (13):
OGDH, HNRNPM, UBC, NRF1, SDHA, FKBP8, TMED10, SSBP1, MT2A, NDUFS8, CYC1, PLP2, ILF3

Set: DHODH
dihydroorotate dehydrogenase (quinone). The protein encoded by this gene catalyzes the fourth enzymatic step, the ubiquinone-mediated oxidation of dihydroorotate to orotate, in de novo pyrimidine biosynthesis. This protein is a mitochondrial protein located on the outer surface of the inner mitochondrial membrane. [provided by RefSeq, Jul 2008] (NCBI Entrez Gene Database, 1723)
Link: http://www.ncbi.nlm.nih.gov/gene/1723
